Organism: Mus musculus
Source: miEAA, miRTarBase mature

microRNAs (1):
mmu-miR-9-5p

microRNA set: Zcchc14
